Gene list: U12-type spliceosomal complex
Species: Homo sapiens
Database: Enrichr library Jensen COMPARTMENTS
Set type: proteins located in a subcellular compartment
Resource: http://compartments.jensenlab.org/

Genes (25):
- DHX15 (DEAH-box helicase 15)
- LSM7 (LSM7 homolog, U6 small nuclear RNA and mRNA degradation associated)
- PDCD7 (programmed cell death 7)
- PHF5A (PHD finger protein 5A)
- RBM41 (RNA binding motif protein 41)
- RNPC3 (RNA binding region (RNP1, RRM) containing 3)
- SF3B1 (splicing factor 3b subunit 1)
- SF3B2 (splicing factor 3b subunit 2)
- SF3B3 (splicing factor 3b subunit 3)
- SF3B5 (splicing factor 3b subunit 5)
- SF3B6 (splicing factor 3b subunit 6)
- SNRNP25 (small nuclear ribonucleoprotein U11/U12 subunit 25)
- SNRNP35 (small nuclear ribonucleoprotein U11/U12 subunit 35)
- SNRNP48 (small nuclear ribonucleoprotein U11/U12 subunit 48)
- SNRPB (small nuclear ribonucleoprotein polypeptides B and B1)
- SNRPD1 (small nuclear ribonucleoprotein D1 polypeptide)
- SNRPD2 (small nuclear ribonucleoprotein D2 polypeptide)
- SNRPD3 (small nuclear ribonucleoprotein D3 polypeptide)
- SNRPE (small nuclear ribonucleoprotein polypeptide E)
- SNRPF (small nuclear ribonucleoprotein polypeptide F)
- SNRPG (small nuclear ribonucleoprotein polypeptide G)
- YBX1 (Y-box binding protein 1)
- ZCRB1 (zinc finger CCHC-type and RNA binding motif containing 1)
- ZMAT5 (zinc finger matrin-type 5)
- ZRSR2 (zinc finger CCCH-type, RNA binding motif and serine/arginine rich 2)
